# Excess residual spermatozoal cytoplasm

Organism: Homo sapiens
Source: Human Phenotype Ontology gene annotations

Excess residual cytoplasm is associated with abnormal spermatozoa produced from a defective spermiation process. This abnormal excess cytoplasm should not be confused with more physiological cytoplasmic residues that can be observed in direct microscopy of the ejaculate but not in dried, fixed and stained morphology smears.

Genes with this phenotype in their diseases (1):
- CT55 (cancer/testis antigen 55): spermatogenic failure, X-linked, 7 (OMIM:301106, 2/2)

Identifier: HP:0034795
Parent terms: is a Abnormal sperm morphology
